# AGGAAUG

Organism: Gallus gallus
Source: miEAA, miRBase Seed family mature

microRNAs (1):
gga-miR-6664-3p
